Organism: Homo sapiens
Source: Gene Ontology annotations
Aspect: biological process
Evidence codes: IBA biological aspect of ancestor; IDA direct assay; IEA electronic annotation; ISS sequence or structural similarity; TAS traceable author statement

Genes annotated directly (4):
- AGXT (alanine--glyoxylate aminotransferase): involved in, IDA PMID:18492492
- CBS (cystathionine beta-synthase): involved in, IDA PMID:15520012
- CDO1 (cysteine dioxygenase type 1): involved in, TAS PMID:12110289; IDA PMID:40963025; IBA; IEA
- CSAD (cysteine sulfinic acid decarboxylase): involved in, ISS; IEA

GO term: L-cysteine catabolic process
The chemical reactions and pathways resulting in the breakdown of L-cysteine.
Identifier: GO:0019448
Synonyms: L-cysteine breakdown; L-cysteine catabolism; L-cysteine degradation
Parent terms: is a sulfur amino acid catabolic process; is a amino acid catabolic process; is a proteinogenic amino acid catabolic process
